nuclear type mitochondrial complex I deficiency 15
Xenopus tropicalis, Alliance of Genome Resources disease annotations

A nuclear type mitochondrial complex I deficiency that has material basis in homozygous or compound heterozygous mutation in the NDUFAF4 gene on chromosome 6q16.1.

Identifier: DOID:0112077
Synonyms: MC1DN15; NDUFAF4-related condition
Parent terms: is a autosomal recessive disease; is a nuclear type mitochondrial complex I deficiency
Evidence codes: IEA electronic annotation

Associated genes (1):
- ndufaf4 (NADH:ubiquinone oxidoreductase complex assembly factor 4): implicated via orthology, IEA based on NDUFAF4 (Hsa), NdufAF4 (Dme)
